Organism: Homo sapiens
Source: Probes & Drugs

Targets (4):
- NR0B1 (nuclear receptor subfamily 0 group B member 1): cellular pActivity 6.87
- PRNP (prion protein (Kanno blood group)): cellular pActivity 5.46
- TGR: biochemical pActivity 4.3
- THRB (thyroid hormone receptor beta): biochemical pActivity 6.15

Compound: BREFELDIN A
